Organism: Mus musculus
Source: MSigDB 2026.2.Mm, Mammalian Phenotype Ontology

Members (7):
- Arhgef9 (CDC42 guanine nucleotide exchange factor 9)
- Cntnap2 (contactin associated protein-like 2)
- Dnm1 (dynamin 1)
- Gnao1 (guanine nucleotide binding protein, alpha O)
- Senp2 (SUMO/sentrin specific peptidase 2)
- Slc17a8 (solute carrier family 17 (sodium-dependent inorganic phosphate cotransporter), member 8)
- Slc2a1 (solute carrier family 2 (facilitated glucose transporter), member 1)

Set: MP_ABNORMAL_INTERICTAL_BRAIN_WAVE_PATTERN
any anomaly in the standard pattern of rhythmic and rapid fluctuation of electrical potential between parts of the brain, often visualized on an electroencephalogram (EEG) in the time between epileptic seizures
Exact source: MP:0014620
